PD233083
Homo sapiens, Probes & Drugs

Targets (4):
- CREBBP (CREB binding lysine acetyltransferase): biochemical pActivity 5.15; cellular pActivity 4.7
- LMNA (lamin A/C): biochemical pActivity 5.55
- MAPT (microtubule associated protein tau): biochemical pActivity 5.4
- TSHR (thyroid stimulating hormone receptor): biochemical pActivity 4.6
